Organism: Homo sapiens
Source: Gene Ontology annotations
Aspect: biological process
Evidence codes: TAS traceable author statement

Genes annotated directly (1):
- BST1 (bone marrow stromal cell antigen 1): involved in, TAS PMID:23576305

Further genes annotated to more specific terms (36):
ICAM1, CXCL12, CD99, CCR2, SELP, MDK, MIR146A, THY1, CCL25, IL27RA, FUT7, ITGA4, CCL28, CCL21, FUT9, ST3GAL4, LYVE1, SELE, ADAM8, PLVAP, RIPK3, PTGER4, JAM3, GCNT1, FUT4,
ELANE, AGER, XG, FADD, PLCB1, BCR, CHST4, PDGFD, CD47, CHST2, RIPOR2

GO term: regulation of cellular extravasation
Any process that modulates the frequency, rate, or extent of cellular extravasation.
Identifier: GO:0002691
Parent terms: is a regulation of leukocyte migration
Regulates: regulates cellular extravasation
Child terms with annotated genes: negative regulation of cellular extravasation (9); positive regulation of cellular extravasation (15); regulation of leukocyte tethering or rolling (15); regulation of neutrophil extravasation (5); regulation of T cell extravasation (4); regulation of eosinophil extravasation (1); regulation of monocyte extravasation (7)
